Transcription factor: TTF1 (transcription termination factor 1)
Species: Homo sapiens
Database: ChEA3 tissue library, all tissues
Content: genes co-expressed with the factor in samples of this tissue

Co-expressed genes (300):
TRBV10-2, CPSF3, ZNF90, RP11-759F5.1, SNRPF, TMEM223, CENPK, SNRPD1, FKBP3, KNOP1, TMA16, XCL2, ARNT, ZNF501, RHBDL2, TSSK1A, CLSPN, ADAMTS8, LSM3, RPL12P37, EXOSC8, BASP1P1, SARNP, HMGB1P21, RP11-290L7.5,
DHFR2, SNUPN, TMA7, OPRM1, TMEM258, RP11-15G8.1, SNRPB2, FAM133DP, MED8, TXNDC17, SNRPE, SSBP1, LDHBP1, ARL3, TUNAR, PCLAF, SERF1B, RPAIN, RBM25, CCDC28A-AS1, AC098828.3, SNRPG, SLIRP, HMGB1P5, TPRKB,
UGT2A1, AC007559.1, AC007881.4, LSM5, ENY2, LARP7, TERF1, BRIX1, ESF1, ZNF826P, UTS2, MRPL42, UBE2Q2P2, NDUFA7, AFG2A, H3P6, POLR1G, USP9YP3, ZNF674, SRP14, PUM3, PTMA, NDUFB4, EEF1E1, TOMM5,
KRT89P, RPF2, RBIS, HMGB1, RP1-292B18.1, MRPL47, UPF3B, SSB, MTF2, FAM133B, EIF5B, NES, SPCS1, COXFA4, ZNF257, RTRAF, ATP5MJ, INTS13, STAP1, UQCC2, TCF7L1, MMACHC, INGX, SCLY, LETM2,
ATP5PO, ZIM3, DDX55, POMP, IL21, DPY30, VRK1, GPATCH4, CMSS1, PSMA2, SEM1, RP11-325P15.1, ZNF544, RPA3, MKKS, TRNT1, ZNF492, HAUS2, UQCR10, MRPS17, GINS2, RPS19, DYNLT2B, CRIPTO3, SPINK9,
KLHL23, ZNF684, HYPK, TGM7, CWC22, SLC25A17, PSMD7, THOC2, UPRT, CSRP2, NOP10, ZNF665, C1orf167, ZNG1F, FLAD1, NDUFA6, CNIH4, TFB1M, HAUS1, POLR2F, PGM5P2, NDUFS6, ZNF223, TBCA, CHRNA10,
ELOC, PNN, COX7B, POLR3K, RP11-542C16.2, RPL23AP61, PDCD6IPP2, IL12RB1, DELEC1, TIMM8B, AC008565.1, H2AZ1, POLR3G, HTR5BP, RP11-631M6.2, COA8, XKR4, MIX23, MRPS18A, CENPV, CHCHD2P11, SNRNP35, GLB1L3, AP006285.1, AP006285.2,
EFCAB11, ZNF785, TCEAL8, CDH7, CENPH, SKA1, MRPS18C, UBXN2A, PRDM16, MAB21L3, TMEM213, PRPF40A, PSMA4, ELOB, RP11-345J4.5, DGCR6, POU5F1B, MRPL22, EXOSC1, OTX2, BCCIP, COX7A2, MAP3K15, UTP15, ROMO1,
NDUFS5, TOMM20L, FRA10AC1, EIF3EP2, METTL5, U2SURP, MRPL51, AC005176.2, POLR1C, DNAJC30, PGAM1P5, IFT22, UBL5, SLC9A4, NASP, UTP11, DHX33, MND1, SNRPD3, PTGES3L, WBP4, RFC4, KCTD1, ANAPC11, RP11-529H20.3,
CWC15, LYPLA1P3, TMPRSS11CP, TCP1P1, HMGB1P8, RP11-617J18.1, DDX60, TIMM10, HSP90AB2P, YWHAQP5, USP44, ATP5IF1, RPS27L, HMGB1P20, RPL26L1, ZMAT5, NPIPA3, NME1, GMEB1, PTCD1, ZNF576, C17orf75, CKS1B, DRAXIN, CTC-421K24.1,
TSLIG3C, ZNF714, NDUFB1, ZC3H8, GINS1, SUMO1, HELLS, NDUFB6, NDUFAF4, RP11-157G21.2, AL353898.1, SMG1P5, LSM6, HCAR1, AC104308.2, COX7C, DDX46, HNRNPA1P3, ABHD1, PDCD5, AP4S1, SVBP, TMEM210, GORAB, RPL17P1,
RPL21P120, ZNHIT3, RP3-499B10.3, MEX3A, PSMA3, CTA-268H5.9, RPL9P32, RPLP1P6, TRMT10B, RP11-240B13.2, EXOSC7, XTBD1, PET100, SRRM1, CCDC150, TSLIG1, UBE2N, AL645728.1, RP11-241J12.3, BOLA2, LAMTOR2, TNFRSF9, RPL39L, ELP6, AC009413.2
